Organism: Saccharomyces cerevisiae S288C
Source: Alliance of Genome Resources disease annotations
Evidence codes: IEA electronic annotation

Associated genes (2):
- CDC3 (septin CDC3): marker via orthology, IEA based on SEPTIN4 (Hsa)
- POL30 (proliferating cell nuclear antigen): marker via orthology, IEA based on PCNA (Hsa)

Disease: Lewy body dementia
A dementia that is characterized by the development of abnormal proteinaceous (alpha-synuclein) cytoplasmic inclusions, called Lewy bodies, throughout the brain that results in progressive decline in mental abilities that has material basis in accumulation of alpha-synuclein, SCNA, (protein). The causal mutation might be in SCNA or SCNB or some other gene(s) but the end result is always accumulation of SCNA in Lewy bodies.
Identifier: DOID:12217
Synonyms: cortical Lewy body disease; dementia with Lewy bodies; diffuse Lewy body disease; DLB; Lewy body disease; Lewy body type senile dementia
Parent terms: is a Parkinsonism; is a dementia
